Phenotype: Elevated circulating apolipoprotein A-II concentration
Species: Homo sapiens
Database: Human Phenotype Ontology gene annotations
Description: The concentration of apolipoprotein A-II in the blood circulation is above the upper limit of normal.
Identifier: HP:0031800
Synonyms: Elevated Apo-AII level; Elevated apoA-II level; Elevated APOAII level; Elevated apolipoprotein A-II concentration; Elevated apolipoprotein A-II level; Elevated apolipoprotein A-II level in blood
Parent terms: is a Elevated circulating apolipoprotein concentration

Genes with this phenotype in their diseases (2):
- ABCA1 (ATP binding cassette subfamily A member 1): Tangier disease (OMIM:205400)
- LPL (lipoprotein lipase): hyperlipidemia, familial combined, LPL related (OMIM:144250)
